microRNA set: RP11-375I20.6
Species: Homo sapiens
Database: miEAA, NPInter mature

microRNAs (1):
hsa-miR-106a-3p
